# antennal lobe projection neuron of ALl1 lineage

Organism: Drosophila melanogaster
Source: FlyBase phenotype annotations (phenotypic class, or the anatomical structure affected)

Antennal lobe projection neuron that derives from the lateral antennal lobe neuroblast.

Genes whose perturbation gives this phenotype (6):
- caps (capricious): caps<C28fs> (somatic clone) PMID:19915565
- Dcr-1 (Dicer-1): Dcr-1<LL06357> (somatic clone)
- SMC1 (Structural maintenance of chromosomes 1): SMC1<LL01162> (somatic clone) PMID:18267091
- trn (tartan): trn<28.4> (somatic clone) PMID:19915565
- ems (empty spiracles): ems<3> (somatic clone) PMID:18550709
- lola (longitudinals lacking): lola<e76> (cell autonomous, somatic clone) PMID:17634136

Further genes annotated to more specific terms (10):
Gr28b ct drl N Toll-6 tup sqz chinmo spdo Su(H)

Identifier: FBbt:00067362
Parent terms: is a antennal lobe projection neuron; is a BAlc lineage neuron
Child terms with annotated genes: adult antennal lobe projection neuron lPN (10); adult antennal lobe projection neuron l2PN (1)
